# NONHSAG027608

Organism: Homo sapiens
Source: miEAA, NPInter mature

microRNAs (3):
hsa-miR-615-3p hsa-miR-3184-3p hsa-miR-423-5p
